Organism: Homo sapiens
Source: Harmonizome dataset Klijn et al., Nat. Biotechnol., 2015 Cell Line Gene Expression Profiles
Set type: cell line
Association: gene-cell line associations by differential expression of gene across cell lines
Measurement: gene expression by RNA-seq

High expression (755):
WASHC4, C12orf43, PLCB4, ADAP2, GLS, CORO1C, CRY1, RASAL2, TELO2, SYCE1L, CPNE7, KLHL36, BIVM, NOC4L, TLCD3A, DDX18, ENTPD7, CMTM3, OGFRL1, PAWR, PTPN11, ACTR3C, SRGAP1, STAT6, PLEKHB2,
MT1E, CREB5, TRIM56, DHX37, IKBIP, CAPN15, POGLUT2, WASHC2A, EP400, PIGQ, RBM19, HHAT, SPG7, KCP, HSPA12A, D2HGDH, RASAL2-AS1, UXS1, CDK10, THSD1, CAMKK1, CRISPLD2, DDX54, GLYR1, PDPR,
UTP20, XPO6, HCFC1R1, LAT, SART3, PARD3, TGFBRAP1, BCKDK, SPNS2, ZDHHC1, HOXA3, PRDM4, KIRREL3, RAB35, PRKCE, KATNIP, MAP3K21, CCDC102A, SEMA3C, PLK1, THOC6, LRRC61, NCOR2, LOC100507487, PUS1,
DNAAF5, ANKS3, CRIM1, DERA, PEAR1, TANGO6, RAPGEF3, SLC48A1, FAM86FP, PRKAG2, LINC02901, FJX1, JADE1, VKORC1L1, RFWD3, ERC1, CFAP73, CRLS1, ABCA15P, TPK1, FASTKD2, HSD3B7, SQOR, FABP3, METTL27,
KICS2, ANKRD33B, AMDHD2, ANKLE2, TBL3, PTPN14, BEND7, GAS2L3, LFNG, SMG1, CCDC93, ANAPC1, MT2A, SH2D5, KATNB1, SERTAD2, MIR1178, PLK2, PRICKLE1, FLYWCH1, THUMPD1, TNRC6A, CIT, FHOD1, PLEKHN1,
GCN1, PWP1, METTL8, ARL4C, NOLC1, UBE3B, STAT1, ALS2, TRUB1, TAF6, XPC, ACHE, STEAP3, NUP107, CEP290, RABL2B, TRADD, ATXN1L, SETD1A, HERPUD2, FGF2, KLHDC4, PPRC1, SHISAL2B, ANAPC7,
MAPKAPK5, PMM2, LMBR1, SLC38A7, PUS7, RXYLT1, NAA25, LOC399815, MORC4, WASHC2C, JPT2, AGAP2-AS1, NUDT6, HKDC1, TTC5, LIMK1, LOC100507460, GSDME, VTI1A, KIFC3, KIF20B, ABCB8, FMNL2, USP47, SLC24A1,
ANO6, FLJ45513, P3H3, FER1L5, MLKL, DDX19B, RILPL1, PPP1R12A, NUP37, RTN4, FAS, C12orf75, RHEB, ABR, ABTB2, TLL2, TMEM248, ABCF2, FDXR, LOC100130705, NOM1, CEMP1, METTL1, SLC41A2, LZTS2,
TNFAIP1, SPNS1, RRN3P3, AFAP1L2, LOC100289580, TARBP2, CAMKK2, DIS3L2, NOPCHAP1, DDX51, WDR35, TUBA1B, STARD3NL, CHMP1A, NFATC2IP, MIR1915HG, SLC15A4, IFT56, RAB11FIP5, CHRNB1, MATN2, MRM1, RNF135, RABGEF1, XYLT2,
TNFRSF12A, RACGAP1, MIR4263, ACLY, GALNT18, SMARCD1, HPS6, NUP93, KIRREL1, CCDC92, SFSWAP, WDR43, RPGRIP1L, BABAM2-AS1, EEF2KMT, SAP130, MAPK8, DOCK1, ISCU, PERM1, UACA, CDCA3, DOP1B, HOXA-AS3, STRIP2,
NDST1, TGOLN2, PFAS, RAB3B, NMT1, USP5, ELFN2, SIRPA, FLJ13224, ARL6IP1, COG8, TAX1BP3, TTLL4, VPS53, STAT4, ZDHHC7, LOC283922, USP31, STX1B, TSR3, HIPK2, VAC14-AS1, PPHLN1, ASXL2, EP400P1,
MCTP1, P2RX5-TAX1BP3, URAHP, GNB3, FBRSL1, CSNK2A2, NIP7, COTL1, TMEM51, HJURP, RCC1L, GLIS2, CLEC16A, TEAD4, CLIP1, MPP3, EMC8, CPNE2, VAC14, CRK, EFTUD2, ACAD10, PIEZO1, HAS3, AURKB,
TRIP12, NAV3, RHBDF2, WNT2B, GIT2, PHLDB1, RBKS, SMARCAL1, PLEKHA2, UGCG, NEXN-AS1, ACADVL, PRKCA, ITGA3, DEF8, BAX, ZC3HC1, CGNL1, TLCD4-RWDD3, PPP4C, CRYZ, VPS25, FGFR1, ZNF212, PTPN13,
TAS2R19, AKR1B1, FBXW8, SCARF1, ANKFY1, DDX23, SECISBP2L, TM7SF3, STAG3L2, NCEH1, JAK1, GTF2IRD1P1, BABAM2, RN7SK, TLCD4, RIF1, DGKH, FBXL19, E2F4, RAB11FIP2, VLDLR, DCBLD2, ADAT1, NAGPA, CBX6,
KIF14, DHX38, RNASEH1, M6PR, CASC2, RHNO1, YWHAG, ITFG2, TSR1, CBX5, ATN1, UNKL, TRIM59, USP40, DOCK4, SMTN, LCAT, METTL22, MT1X, EMG1, TAS2R68P, MTCL1, TCHP, CNDP2, LATS2,
SGCE, THBS1, ENO3, FSTL3, TTL, COX15, RAB21, ELK3, TENT4B, ADAM1A, RPPH1, RYR3, LTBR, CFAP221, ATG16L1, NFKBIZ, LOC100652925, SLC4A2, RNF216, PMS2, ZC3HAV1L, SYNE1, DYSF, RLIG1, PAX8,
RAN, MET, VGF, LOC100506551, DRC4, CPSF4, SEC23IP, APPL2, CCDC80, AP5Z1, HDAC7, SLC25A3, AMZ1, ATP6V0C, AP1S1, TROAP, RMRP, RASA1, USB1, FLCN, TUFT1, CAPN2, GNB2, DNAAF19, PITRM1-AS1,
CPED1, MPZL1, NIBAN1, SLC35F5, PDGFC, MOCOS, KAZN, EPS8L2, RGS5, NDFIP2, CES2, TIGAR, KLF11, BIVM-ERCC5, TCF25, NOB1, COL18A1, NETO2, GTF2IRD1, NOC3L, PSMD9, ELAC2, BLOC1S2, BUB1, CERS5,
ASPHD1, FOXK1, MPL, LRP4-AS1, LRP4, ALOX12, LOC440028, BATF3, SEC16B, GAS6, SRRM2, BCL7B, ZNRF2P1, ATF7, DDX19A, PRR13, VCAN, NPRL3, WDR59, STK25, NMT2, GNPTG, SNX8, DHODH, CNTNAP1,
AFAP1-AS1, WIPI2, LOC100652999, MYH9, PHLPP2, ZBTB20, CITED2, FARP1, POM121, LINC03124, CLUH, DNAAF10, TAF1C, PALS2, CAV2, ADAMTS7, MICU1, MLXIP, CFLAR, NEMP2, USP10, SIPA1L3, KIF21A, NEXN, HGS,
RASAL1, WDR11, SRR, WDR54, TRIP6, TRMT61B, IAH1, EPG5, XPOT, C1RL-AS1, SHLD2, CFAP69, PTPRE, GSPT1, JMJD8, MKLN1, RIMKLB, WWC1, SLC35E3, TULP3, KLRA1P, CBFB, NRAV, C1QL1, ZC3H18,
SLC49A3, GJC1, TSFM, CORO6, RPEL1, PPTC7, VPS35, WBP11, MGLL, CYP3A5, COPS8, RTL6, PKD2, LOC100506083, SPRING1, CTDNEP1, PLEKHH2, PNPT1, TGFB1I1, LINC00997, CARD10, HEATR3, KCTD10, MALT1, SMG6,
ESYT1, BMS1P4, DGKA, GLDC, ALG1, ANKRD11, KNTC1, PBLD, GALNT7, MRM3, E2F7, FYCO1, ANKRD52, SLC2A13, DRAM1, CELSR1, PISD, NOP2, DYRK2, DNMBP, NPC1, PEG10, BBS2, ARPC1B, RNF32,
RIN2, ANTKMT, COPS7A, AGPAT4, PRPF40B, EARS2, UBTD1, GNPTAB, ATP6V0E2-AS1, USP36, ZBTB18, GALE, EEA1, PCGF2, LLPH, GPN1, ABCC1, PITRM1, LOC493754, AMOTL2, KANSL2, ZDHHC16, UBE3C, SPAG7, DTX2P1-UPK3BP1-PMS2P11,
MMP24, PRH1, PON2, NUP35, GTF2I, LEPROT, TNFRSF6B, GTF3C1, OCIAD2, ASPNAT, CCDC59, WNK1, PFN1, ESPL1, AFAP1L1, DIABLO, RBP5, ZYX, ADCY7, CEP55, DSE, AIF1L, KRR1, AXIN1, VAMP5,
LY75-CD302, ZDHHC17, USP15, TCTN1, CARMIL1, EIF4H, SLC35F6, PDAP1, MMS19, PLD2, AHNAK2, SPTBN1, MRPL28, RNPS1, TMEM245, RBMS2, DTX2, DCAF17, DNAH5, RAD51AP1, MEAK7, MTSS2, GPR176, ZDHHC8, KLF7,
ZBTB47, CHST14, METAP1D, ZCCHC8, STK32C, NUP205, DRC2, ITPR2, SMAD7, HYAL1, ZSCAN25, DNMBP-AS1, SMG1P3, FOSL2, TRNP1, PGAM5, MPHOSPH9, PFKM, TIMM23B, FGF11, TNFRSF19, GPR162, LAPTM4A, DAZAP2, DCP1B,
TAF1A, POM121C, HEBP1, SP140, MATCAP2, DHCR24, WNT5B, SOAT1, SFT2D2, KIF1C, STX4, AEBP2, LOC389831, CYREN, LINC01465, AHNAK, PNMA2, CFAP184, CHCHD5, FASTK, DECR2, MYLK-AS1, NCAPD2, MICAL2, AFG3L1P,
COG4, ACTA2, UGGT1, SNORA53, ULK4, GGT1, BDNF, ARF3, BCAR1, PRAG1, IL32, ANLN, MIR3176, DNPEP, ANXA7, ACSF3, UBFD1, VPS26A, ORAI2, CHCHD3, MTG1, ACVR1, NHS, KMT2D, MRPL19,
C10orf55, ORAI1, MYO1B, GEMIN4, DUS4L, ABCA3, CHST3, SEPTIN10, AGFG1, EXOSC1, SMARCC2, PARP3, CASD1, WNT3, INO80E, MYLK, FAM24B-CUZD1, VSIG10, CPS1, MUC12, GIGYF1, PHC1, CEP83, BROX, TRAPPC2L,
SPECC1, BDNF-AS, SLC38A1, ZNF655, TP53BP2

Low expression (816):
ZNF846, ZNF426, ZNF468, ZNF28, SYVN1, KAT5, COX8A, PEDS1, SAP30L, RBM4B, SHLD1, SEPSECS-DT, SSBP3, ALMS1P1, ZNF808, ZNF252P, WASH7P, FOCAD, ZNF649, C4orf33, BCAS3, MLLT3, ZNF440, FYTTD1, RNASEH2C,
ZNF266, ZNF473, DBP, TXNDC16, ERGIC3, AIP, LAGE3, SUSD2, MPC1, SLC51A, TMEM59, DAPK2, ACP5, RNF113A, ATOSA, NDUFB4, ZNF544, MIR4750, HTATSF1, AAMDC, CPNE1, ZNF233, RIMOC1, ZNF433, RNF14,
ADCY10P1, ZSCAN22, NDUFA6-DT, GID8, ALPK3, ZNF563, MACO1, MPIG6B, ZNF561, PKD1L1, CTNNBIP1, ZNF585B, RAP1GAP2, KCNE2, TRIM52-AS1, RBM39, FBXO45, FREY1, ZBED5-AS1, ZNF439, ADPRHL1, LENG1, TMEM223, MYADM, TCTA,
ZNF181, JMY, NFYA, S1PR2, BRK1, SMAP2, HINT3, SNX15, ZNF404, SIRT2, KIZ, CFAP44, ZFYVE19, FHDC1, GNL1, DANCR, TAF11, ZNF791, PPP2R5C, VPS51, LOC100129924, CBLN3, PPP2R5B, HERC3, E2F1,
FAM110A, RPS6KB2, ZNF69, KLHDC2, NKIRAS2, SLC25A27, NR2F1, PARP16, NORAD, PRELID3B, TBCCD1, EYS, FAM8A1, EFCAB7, GFPT2, HCLS1, ZNF16, YIF1A, PC, COX7B, SLMO2-ATP5E, ZNF565, ZNF81, SLC43A1, ATP6AP1,
ZNF283, OSBPL2, SENP5, TMOD1, AAR2, DYNLRB1, NSDHL, ACOT8, SYNE3, RAB3A, ZNF517, CABLES2, NDUFA1, PIGY, ZNF576, GRK2, ZNF490, FUNDC2, APOO, BMF, PKDREJ, TCEANC, SLC25A42, KIAA1328, HDAC5,
SDHAF1, SCAI, ZCCHC10, REPS2, UBR2, TM2D3, DGAT1, PIN4, LOC100289361, GON7, KDM2A, SLC27A3, BRME1, NEURL1, ZNF442, MED19, LIN37, ARL2-SNX15, ZNF845, C8orf76, ZFP14, ZNF564, CLIC2, TMEM167A, ZNF525,
SMDT1, LOC728024, INSR, EPHB3, CHN2, DSCC1, LOC646999, LOC100287896, FOXO4, SNX32, CCDC97, SERPINI1, MYOM1, ZNF227, ICMT-DT, ZNF211, CBFA2T2, SCARNA17, ZNF600, ZNF571-AS1, MTSS1, RASGRF2, PIAS1, CCNE2, CDCP2,
PNPLA8, PIGA, DPF2, ZFP62, PDE4DIP, LPCAT2, PJA2, FCHO1, NIPAL3, SSR4, ZSCAN12P1, SYNJ1, ZNF44, ZNF34, SAYSD1, CELA2B, STX5, ECE2, TMEM258, C1QTNF3, NDUFA2, CUL4B, LYSET, ZNF805, CCDC167,
HLCS, LOC113230, ZNF85, CHIC2, TNRC6C, ZNF573, UQCR10, MAML1, TEKT4P2, RNF168, TRAPPC9, LOC100130027, FAM43A, ZFAT, TINCR, SCFD2, MYNN, STXBP5L, ASPRV1, TRAPPC6B, ZNF45, PCIF1, ZNF341, FOXO3B, PAFAH1B3,
GOLPH3, PEDS1-UBE2V1, ILRUN, NDUFA8, POLB, DGAT2, VIPAS39, RALGPS1, RPN2, ZNF235, RENBP, TESK2, LOC100293044, ARLN, SRP14, DHX29, MYPOP, FES, LZIC, GRK6, KMT5B, RNF39, SLC2A12, FBXO6, TTC33,
L3MBTL1, SEMA3G, C19orf38, ZNF93, SLC7A7, ZNF7, ZNF554, STKLD1, PPP2R5D, CDKN2D, UBL7, ZNF17, NDRG3, IDI1, LYSMD3, HSPA1L, OSER1-DT, TMED10P1, COX6C, PIGH, EPS8L1, WDR25, IER2, SELENOS, PRR19,
WDR53, DAAM1, ZNF184, ETFA, GAREM1, SS18L1, TBX1, TBCC, MRFAP1L1, PRPF6, OFD1, FBXO46, ZNF385C, ZNF814, CAMLG, BPGM, C1orf162, MTAP, ZNF557, UVRAG, TDP2, LOC100507373, PITX1, PUS3, SEC24A,
NKAP, ZNF232, IQGAP2, FBXO38, MYB, RAPGEF4, PXYLP1, CGAS, SLC41A3, ACYP1, WEE2-AS1, KCTD21, FBXO42, AKAP17A, JARID2, IK, ZNF432, NDUFC2, FBXO32, MIR570HG, C8orf82, PPARD, CMYA5, DNAJC21, COX6B1,
ZNF230, ALAD, ZNF558, CNOT8, KLHL9, FKBPL, FOXO1, BNIPL, PIGX, PSTPIP1, CPEB4, STING1, SENP2, XPA, TMEM70, ZNF318, MBD4, DSN1, IQCH-AS1, BACH2, ADGRG4, BMAL1, KLHL24, SLC25A14, LOC730257,
TENT5C, PPFIA1, ZNF136, KCTD21-AS1, ANKRD44, TRAPPC2B, HMGCS1, JUNB, KDM4A, RCN2, ZBTB33, ZNF550, ATP6V1A, PITPNC1, ZNF547, MAP3K13, ZBTB35, MCEE, USE1, MACROD2, NTAQ1, RAB30-DT, BAD, RB1CC1, ZHX1-C8orf76,
ZNF416, KLHDC3, KLHL20, NCBP2, COMMD5, ZBTB48, SERGEF, DCUN1D1, BCDIN3D, DNAJB1, RANBP9, LDHAL6A, ZNF252P-AS1, LOC645405, HARBI1, TPM4, SMIM11, ZNF844, ZC3H12B, ZNF250, TMEM230, POLR2G, RIOK3, NFATC4, BMP4,
EIF1B, CBLB, CKMT2-AS1, ZNF251, PIGU, NDUFB9, CTR9, NDUFB1, MCTS2, FAM89B, LYPD3, USF2, DNAJB11, RALY, NCF2, CDADC1, ACSBG1, PDHX, WDR88, BLOC1S3, STAR, VIPR1, LINC00852, C15orf61, RBM4,
ZNF585A, MIER2, ANPEP, ZNF696, UBL4A, ICE2, ZNF510, PRPF38A, TAPT1, HIGD2A, TENT5A, ZNF674, EMSY, NDUFA6, CILP2, ZSWIM1, LCP1, RNF139, FIBP, TSTD2, PCDH12, SC5D, COPG1, ATP5F1E, LDLRAD1,
RABGAP1L, ZBED8, KLHL41, BATF2, AQP3, CSTF1, KYAT3, OSBP, TMLHE, ZNF449, ZSWIM3, EXOC3-AS1, RPS10P7, LRRC34, HSD17B10, ZNF613, ARB2A, PPM1L, C22orf46P, ZNF302, FPGT, SENP7, MAML3, GLO1, TBC1D17,
SVBP, PQBP1, RPL30, UBR7, EVI5L, ZNF704, PMM1, WDTC1, PORCN, FCGBP, CITED1, PDK2, IGHMBP2, ZNF222, DCXR, ZNF876P, FPGT-TNNI3K, GLB1L2, PHF20L1, STX8, CD22, ZMPSTE24, OSCAR, OXR1, RPN1,
TMEM191A, ZNF248, SERF2-C15ORF63, NPL, ZNF548, ATG4A, SLC15A2, ZNF324, ZBED5, DVL3, ZKSCAN3, KIF9-AS1, NEDD9, SLC43A2, OSTF1, PCMTD2, MIR1282, KDM4A-AS1, SEC61B, FKBP2, ZNF813, LIMA1, ATP7A, ANKHD1, KBTBD4,
GHRL, KAT14, SCAND1, MTRES1, C8G, ERCC6, COQ6, NCOA6, LOC100506985, RAB41, C11orf24, ZNF527, ATP8A1, SMA4, CTSF, TIMM8B, TAF9B, RBM18, RBIS, ARL17A, COX5A, LYSMD4, CHKA, ANGPT2, CCDC117,
RFXAP, SMIM26, CASP9, ZFP64, VPS26B, STPG1, LTBP1, LOC100129484, HSPA1B, ZNF776, RCAN3, ZNF2, EBP, ADGRL1, CTH, CSRP1, KDM6A, GPR137C, ZNF623, RNF125, ANKHD1-EIF4EBP3, HNRNPUL2-BSCL2, LENG9, DCAF11, GMEB1,
EIF4A2, COA4, SERTAD3, POLA1, FLJ32255, HTATSF1P2, FBXO33, ZNF197, DNAJC27-AS1, TOMM70, ARRB1, PFDN4, ACYP2, UBE2V1, SERF2, TCEANC2, IRF2BP2, ZKSCAN8P1, STARD10, ZNF396, ABHD16A, VN1R1, ZNF780B, ING2, COA7,
MYO1G, FAM222A, KCNMB4, TMEM145, ZFYVE1, SLC2A9, ADCY5, RTRAF, TDRD3, ATP5PF, AZIN1, RAB6A, ITGA9, BAK1, FYN, ATP11B, COPB2, S100PBP, APIP, SLC37A2, RAD1, IDI2-AS1, ZNF836, GUSBP1, HR,
LOC391322, ZSCAN31, NCOA3, NSMCE2, PINK1, HMGB3, TRMT112, SIPA1L2, PRRC1, HERC1, SNX18, SPOCK2, HARS2, SRP19, PIERCE2, THEMIS2, MARK2, MUC4, EML5, RNF43, LINC01023, FAM53C, MUS81, LOC100294341, MIER3,
GLE1, SCD, SELENOW, RASD1, IFT122, CPE, GRIN1, FAM174B, ABCB7, C1orf50, C6orf47, COL9A3, MEA1, SACK1E, MIR611, GANAB, MRPL48, ZNF571, TNFSF4, ATP5MG, ZFTRAF1, NQO2, ZNF783, LSM2, SNX4,
GPCPD1, MORC3, LMBRD2, DUSP4, PRDM10-DT, ZKSCAN4, ARL15, SKP1, EIF3E, PROX2, CCDC163, UQCRB, LOC100507291, SQLE, TMED10, ZNF234, CORT, PCGF3, RPRD1B, COPS5, ERG28, PPP1CA, PNRC1, TBC1D25, TOPBP1,
NMNAT1, ATP5ME, CACNA2D2, LOC728752, DPM3, PHF3, ZNF599, PAIP2, GOLGA1, TPCN2, ZNF763, ZNF691, JMJD6, PPP5D1P, ZNF532, NDUFC2-KCTD14, XRCC1, TBCA, GAPVD1, CAND2, NMRK1, INTS5, TPRN, EIF2A, XYLB,
WDR76, PLPP3, ZFP36L2, RNF7, NCOA7, ZBTB6, CCDC87, SLAIN2, HNRNPH2, ZNF226, KDM1A, PELI3, ZRSR2, MX2, UPRT, ALG3, UPF3B, PHACTR1, TRIB2, STAG2, PREP, SIAH2, EGR2, BCDIN3D-AS1, ROMO1,
RNF20, NXT2, PRRT3, L2HGDH, RDH11, HDAC8, EDC3, TAB1, NAIF1, RALGAPA1, GLMN, STMN1, HMGCR, WHR1, APBA3, LOC100652768, MAGEF1, CUTALP, TFAP2E, RSF1, PDE7A, CCDC81, PEX11A, LGALS9, MANBA,
NOTCH3, BRD2, ZNF75D, XKR9, GNAS, OVOL3, PHF8, SLC35A1, LDLRAP1, SLC30A5, IFNGR1, ZNF681, ZNF137P, SENP8, PSMC4, FAU

Gene list: ACHN
